Glycogen storage disease due to aldolase A deficiency ORPHA:57
Homo sapiens, Enrichr library Orphanet Augmented 2021

Set type: genes associated with a disease
Resource: http://www.orphadata.org/

Genes (101):
THAP4 METTL26 WDR18 BCAP31 TUFM MLST8 SSNA1 DDX41 COPE TPI1 PKM MRPS34 GPX4 BCKDK ADISSP PSMD8 PPP1CA MCRS1 YIF1B RPUSD1 NOC4L SCAMP3 NDUFA13 GAPDH PUF60
CDC37 PSMC4 GPAA1 ENO1 GPI NOC2L EIF5A CHMP1A ARL2 RBM42 NDUFV1 PGK1 SLC25A1 PGAM1 AAMP MRPS2 MRPL38 SGTA FARSA MRPL4 ARF1 RAB1B HCFC1R1 RAD23A EIF4H
ACO2 POLR2E SLC52A2 MIF PHPT1 AP2M1 PRDX5 PTGES2 MRPL12 BSG TBL3 AP2S1 HSPBP1 ZFPL1 FBXW5 ARHGDIA NDUFS8 MLF2 ATP5F1B IDH3G BANF1 CFL1 ERAL1 FLYWCH2 NDUFB7
ARF5 GNB2 MRPL28 GET3 COASY AURKAIP1 TUBB4B UBA1 CYC1 ISOC2 NCKIPSD RUVBL2 CCDC124 SLC25A11 ALDOA UQCRC1 SCYL1 COX8A GPS1 MDH2 TAF6 RPL8 UBE2M TMED1 ADRM1
PPP2R1A
